Organism: Homo sapiens
Source: miEAA, miRTarBase mature

microRNAs (53):
- hsa-miR-130b-3p
- hsa-miR-1307-3p
- hsa-miR-130a-3p
- hsa-miR-106a-3p
- hsa-miR-23a-3p
- hsa-miR-3163
- hsa-miR-6741-3p
- hsa-miR-4295
- hsa-miR-365a-3p
- hsa-miR-3189-5p
- hsa-miR-1253
- hsa-miR-136-3p
- hsa-miR-203a-3p
- hsa-miR-4772-3p
- hsa-miR-1304-3p
- hsa-miR-365b-3p
- hsa-miR-223-5p
- hsa-miR-4311
- hsa-miR-3662
- hsa-miR-514b-5p
- hsa-miR-454-3p
- hsa-miR-4536-5p
- hsa-miR-3198
- hsa-miR-4284
- hsa-miR-301a-3p
- hsa-miR-4668-5p
- hsa-miR-6867-5p
- hsa-miR-485-3p
- hsa-miR-122-5p
- hsa-miR-539-3p
- hsa-miR-1298-3p
- hsa-miR-513c-5p
- hsa-miR-3650
- hsa-miR-577
- hsa-miR-6074
- hsa-miR-5196-3p
- hsa-miR-33b-5p
- hsa-miR-504-3p
- hsa-miR-574-5p
- hsa-miR-4726-3p
- hsa-miR-4762-5p
- hsa-miR-5692a
- hsa-miR-4758-3p
- hsa-miR-301b-3p
- hsa-miR-6821-5p
- hsa-miR-19a-3p
- hsa-miR-6890-3p
- hsa-miR-3666
- hsa-miR-5699-5p
- hsa-miR-664a-3p
- hsa-miR-4793-5p
- hsa-miR-4309
- hsa-miR-4638-5p

microRNA set: G6PC
